xeroderma pigmentosum group A
Homo sapiens, GenCC gene-disease validity submissions

Identifier: MONDO:0010210

Genes (1):
- XPA (XPA, DNA damage recognition and repair factor): definitive (autosomal recessive, ClinGen) PMID:1339397 PMID:1372102; strong (autosomal recessive, Genomics England PanelApp); strong (autosomal recessive, Labcorp Genetics (formerly Invitae)) PMID:27607234; definitive (autosomal recessive, Myriad Women's Health); 2 more
